Organism: Homo sapiens
Source: MSigDB 2026.2.Hs, GO biological process

Members (52):
- ABLIM3 (actin binding LIM protein family member 3)
- ADCY10 (adenylate cyclase 10)
- ARIH2 (ariadne RBR E3 ubiquitin protein ligase 2)
- ATG13 (autophagy related 13)
- ATP5IF1 (ATP synthase inhibitory factor subunit 1)
- BAG3 (BAG cochaperone 3)
- BAG4 (BAG cochaperone 4)
- BAP1 (BRCA1 associated deubiquitinase 1)
- BNIP3L (BCL2 interacting protein 3 like)
- C11orf65 (chromosome 11 open reading frame 65)
- CDKN2A (cyclin dependent kinase inhibitor 2A)
- CSNK2A2 (casein kinase 2 alpha 2)
- DNAJA1 (DnaJ heat shock protein family (Hsp40) member A1)
- FBXW7 (F-box and WD repeat domain containing 7)
- FZD5 (frizzled class receptor 5)
- GSK3A (glycogen synthase kinase 3 alpha)
- GZMB (granzyme B)
- HAX1 (HCLS1 associated protein X-1)
- HPS4 (HPS4 biogenesis of lysosomal organelles complex 3 subunit 2)
- HSPA1L (heat shock protein family A (Hsp70) member 1 like)
- HTRA2 (HtrA serine peptidase 2)
- HUWE1 (HECT, UBA and WWE domain containing E3 ubiquitin protein ligase 1)
- LEPROT (leptin receptor overlapping transcript)
- LMAN1 (lectin, mannose binding 1)
- LRRK2 (leucine rich repeat kinase 2)
- MAPK8 (mitogen-activated protein kinase 8)
- MAPT (microtubule associated protein tau)
- MICALL2 (MICAL like 2)
- NMT1 (N-myristoyltransferase 1)
- NPEPPS (aminopeptidase puromycin sensitive)
- PARL (presenilin associated rhomboid like)
- PINK1 (PTEN induced kinase 1)
- PRKAA1 (protein kinase AMP-activated catalytic subunit alpha 1)
- PRKN (parkin RBR E3 ubiquitin protein ligase)
- RAC2 (Rac family small GTPase 2)
- RHOU (ras homolog family member U)
- RNF31 (ring finger protein 31)
- SAE1 (SUMO1 activating enzyme subunit 1)
- SH3GLB1 (SH3 domain containing GRB2 like, endophilin B1)
- SIAH3 (siah E3 ubiquitin protein ligase family member 3)
- SIRT4 (sirtuin 4)
- SREBF1 (sterol regulatory element binding transcription factor 1)
- SREBF2 (sterol regulatory element binding transcription factor 2)
- TOMM7 (translocase of outer mitochondrial membrane 7)
- TOMM70 (translocase of outer mitochondrial membrane 70)
- UBE2D3 (ubiquitin conjugating enzyme E2 D3)
- UBE2J2 (ubiquitin conjugating enzyme E2 J2)
- UBE2L3 (ubiquitin conjugating enzyme E2 L3)
- UBL4B (ubiquitin like 4B)
- UBL5 (ubiquitin like 5)
- USP36 (ubiquitin specific peptidase 36)
- VPS11 (VPS11 core subunit of CORVET and HOPS complexes)

Gene list: GOBP_REGULATION_OF_PROTEIN_LOCALIZATION_TO_MITOCHONDRION
regulation of protein localization to mitochondrion
Exact source: GO:1903747
